hsa-miR-4489
Homo sapiens, Harmonizome dataset TargetScan Predicted Nonconserved microRNA Targets

Link: http://www.targetscan.org/cgi-bin/targetscan/vert_70/targetscan.cgi?mirg=hsa-miR-4489
Set type: microRNA
Association: target gene-microRNA associations predicted using nonconserved miRNA seed sequences
Measurement: association by computational motif search

Genes (481):
C1QTNF7, PGR, SOS1, PLCD4, COLEC11, NUGGC, KLHL4, AGBL5, GPAT3, IL1RN, NID1, EFNB2, DOCK7, EXPH5, FBXO4, ROGDI, C1orf122, PNOC, PRXL2A, CNDP1, HMGCS2, YPEL5, HOXA11, VSIG10, CMBL,
TRIM55, CST5, PAN2, G6PC3, DNAAF19, ERCC6L2, MECR, KNOP1, PLAUR, FAM216B, CACNG1, HSPB6, PRPS2, VTI1A, CYP11B1, ARFGEF3, GTF3C4, BRCC3, SH2D4A, REXO1, MPEG1, DAB2, SMOC1, MAPT, SLC11A2,
ELP6, GBF1, KLHL18, ALG13, BNC2, DFFA, ZIM2, LAMP3, EDARADD, IGFBP3, DNAJC30, TTI1, ZC4H2, WIPF3, TLCD1, NWD1, KHDC4, SH2D5, HIF3A, HCAR2, LAMC2, RUNDC3A, HCAR3, RTN2, ZNF791,
DTWD1, DCLK3, UBE3A, CTNS, SSR1, SPATA31D3, ANGPTL8, CCR2, PDP2, KIAA0825, DNAL1, FBRS, NSG1, ADAM22, KCTD5, TXK, NEUROD4, SLC45A3, NT5E, FZD5, NAP1L4, ZNF219, GAS7, CFAP77, PCDH18,
CDON, GPR83, PRKAB2, PPP5C, MPIG6B, TPM3, ZNF714, TET2, VAMP2, LPP, CYBRD1, LONRF2, KLHL27, LFNG, HSF1, CIMAP3, ICAM1, RBFOX3, HSD17B12, KCTD14, RASAL2, MOG, KIAA0319L, GATAD1, EMX2,
MALL, DMRT1, ACTRT2, SMCHD1, PTGFRN, IFITM5, NPAP1, CCN2, CRABP2, ADRA2A, TMOD1, VPS9D1, FBXO48, TERF2, F5, POFUT1, MIP, ALDH8A1, RANBP17, ZIC1, CPLX1, ANKRD50, EFR3B, TRPA1, UNC119,
SBK1, MAFG, WWP2, KCTD7, INPP4A, SGIP1, ZFP3, BCKDHA, MED13L, HSD17B13, ZMYND11, SLC2A4RG, INHBC, PLPP5, CCL22, CUL4B, NDUFC2-KCTD14, ZSCAN2, APLN, BET1, TEC, ORAI3, PRICKLE4, FLT1, CHN1,
VAV2, CNP, ADGRG2, ZC3H7B, LRCH4, ANO6, HEATR5B, ZHX2, HNRNPC, SYN1, IP6K1, TOX4, ADAMTSL4, COMT, TECPR2, CCNG2, DLL4, ADAM8, NDUFA6, NRGN, MYO1D, ATP5MC3, ATP6V1G2, TP53INP2, APP,
NKAPL, ARFIP2, TREM1, CEP44, MAGI1, ISM2, ANXA11, PYGB, SLC27A4, EEA1, PRRX2, LMX1A, LYPD1, MPHOSPH6, OLFML1, RNGTT, NPAS2, TMEM86A, MORN4, EGR3, ZNF398, MYOZ1, NFATC2IP, MCIDAS, PRDM7,
PBX1, ATE1, VPS4A, VWA1, BAP1, HDAC7, SLC25A37, CAP2, MTPN, ALOXE3, ABHD4, ERCC1, GAL3ST3, DAP, VAMP4, KLF17, EOGT, SLC7A2, DRAP1, UST, SALL3, GDF10, DNAJC19, SYDE2, ZNF664,
BMERB1, RAD18, PTGES, GPR173, SOX10, ULK1, KRT25, SYNPR, GATAD2B, SERINC5, HEG1, C1orf53, NICN1, CBX2, UGT1A1, UGT1A3, SIT1, MADD, DLAT, UGT1A7, UGT1A9, PHB2, AKAP4, FHL1, RTN3,
ZFAND2B, KLF13, UGT1A8, ZSCAN1, UGT1A4, UGT1A5, UGT1A6, FIGN, KIF16B, EDDM3A, MC2R, DHFR, UGT1A10, GPANK1, DNAJB2, EDC3, PRKRIP1, MED31, OPA3, MPP2, PLEKHA8, MAGI3, RTL10, CLN6, NUP62CL,
FEV, KRTAP5-4, NGEF, UNC93A, TIMCC, SCML4, LNP1, NPC1L1, ZDHHC9, ABL1, KIF21B, ST8SIA6, SETD3, MS4A6A, TLN1, MAP2K4, MTHFR, YAF2, ZNF74, KCNA1, SLC9A5, CCNT2, FGF13, ZNF233, CXCR2,
MAGEC2, LPCAT1, PXDNL, AADACL4, APMAP, PILRB, ACO2, PAX9, ANKRD22, VAV3, MRPS11, PRKCA, SRD5A1, VTN, CNGB1, RNF144B, ARF4, PRRG1, POU2AF1, GSTK1, RECQL5, H1-5, USP35, CPS1, NSD2,
PNLIPRP3, TRAPPC8, WDR72, IGSF1, GDAP1L1, LGALSL, LYVE1, IPO7, PRAM1, PFDN1, MFAP5, SAXO6, ARSB, PKLR, NAV3, BHLHE40, ENC1, ADIPOQ, KCNK16, CLEC2D, MS4A10, PFAS, GTPBP10, TRPC3, MGME1,
CTR9, TSHR, LRRC15, CHST15, KCNIP3, NAV1, RAB2A, PER3, CST3, MYORG, NDEL1, KRTAP5-7, APOBEC3C, TBCEL, TBC1D8, STRN4, GEMIN8, ACER1, BEST1, C19orf84, TIMM8A, NR5A1, STAG3L1, ST3GAL1, DPPA2,
RNASEH2C, SARDH, MIX23, SLC25A13, MATN2, SIX4, ZNF853, NME9, ERMP1, COL10A1, UNC13C, PDIA3, DHFR2, NEK3, FTO, FIS1, BTK, STARD10, SLITRK1, HOXB9, CHST2, PML, CDH16, PAQR9, ARL14EPL,
ST6GALNAC6, POLG, RHOC, MTCH2, DIDO1, PLEKHG6, ANAPC7, ASPH, SLC17A8, SIGLEC11, YY2, PALM, FCHSD1, ZNF211, FSCN1, JCAD, PAK1, ZNF749, PCNX1, CABCOCO1, ABI3, MLX, FOLR1, CCL16, TRRAP,
TBX3, LYZL6, PPDPF, RBP2, ST6GALNAC3, PAK4, MRTFB, LCE3E, APOBEC3F, WIPF1, SH3BGRL3, ZYX, SECTM1, CCDC149, PFKM, RNF182, NCCRP1, RBBP9, FBXL12, ZNF251, SLC51B, APOBEC3D, RNLS, SMG7, EIPR1,
SAG, B3GNT7, CASQ1, EXTL1, XKR8, PLPBP
